GO term: meiotic chromosome segregation
Species: Bos taurus
Database: Gene Ontology annotations
Description: The process in which genetic material, in the form of chromosomes, is organized into specific structures and then physically separated and apportioned to two or more sets during M phase of the meiotic cell cycle.
Identifier: GO:0045132
Parent terms: is a nuclear chromosome segregation; is a meiotic cell cycle process; part of meiotic nuclear division
Child terms with annotated genes: male meiosis chromosome segregation (2); homologous chromosome segregation (34); meiotic chromosome separation (2); meiotic metaphase chromosome alignment (2); meiotic spindle assembly (7)
Aspect: biological process
Evidence codes: IBA biological aspect of ancestor; IEA electronic annotation

Genes annotated directly (2):
- SGO1 (shugoshin 1): involved in, IEA
- SMC4 (structural maintenance of chromosomes 4): involved in, IBA

Further genes annotated to more specific terms (43):
- A0A3Q1LIK2
- BAG6 (BAG cochaperone 6)
- C10H14orf39 (chromosome 10 C14orf39 homolog)
- C3H1orf146 (chromosome 3 C1orf146 homolog)
- DCAF13 (DDB1 and CUL4 associated factor 13)
- DMC1 (DNA meiotic recombinase 1)
- ESPL1 (extra spindle pole bodies like 1, separase)
- FANCD2 (FA complementation group D2)
- G3MYU8
- GOLGA2 (golgin A2)
- HORMAD1 (HORMA domain containing 1)
- HORMAD2 (HORMA domain containing 2)
- IHO1 (interactor of HORMAD1 1)
- KASH5 (KASH domain containing 5)
- KNL1 (kinetochore scaffold 1)
- M1AP (meiosis 1 associated protein)
- MEI4 (meiotic double-stranded break formation protein 4)
- MEIOC (meiosis specific with coiled-coil domain)
- MSH5 (mutS homolog 5)
- NDC80 (NDC80 kinetochore complex component)
- PSMC3IP (PSMC3 interacting protein)
- PTTG1 (PTTG1 regulator of sister chromatid separation, securin)
- RNF212B (ring finger protein 212B)
- SGO2 (shugoshin 2)
- SHOC1 (shortage in chiasmata 1)
- SIRT7 (sirtuin 7)
- SKA1 (spindle and kinetochore associated complex subunit 1)
- SKA2 (spindle and kinetochore associated complex subunit 2)
- SKA3 (spindle and kinetochore associated complex subunit 3)
- SKP1 (S-phase kinase associated protein 1)
- SPATA22 (spermatogenesis associated 22)
- SYCE1 (synaptonemal complex central element protein 1)
- SYCE1L (synaptonemal complex central element protein 1 like)
- SYCE3 (synaptonemal complex central element protein 3)
- SYCP1 (synaptonemal complex protein 1)
- TERB1 (telomere repeat binding bouquet formation protein 1)
- TERB2 (telomere repeat binding bouquet formation protein 2)
- TEX11 (testis expressed 11)
- TEX12 (testis expressed 12)
- TEX15 (testis expressed 15, meiosis and synapsis associated)
- TRIP13 (thyroid hormone receptor interactor 13)
- WASHC5 (WASH complex subunit 5)
- ZWINT (ZW10 interacting kinetochore protein)
